ZSCAN12 (Homo sapiens): relations recorded in curated interaction databases

ZSCAN12 interacts with A2ML1 (IntAct/BioGRID) [PMID 28514442, 33961781]; ADARB2 (HPRD) [PMID 17000644]; ALDH18A1 (HPRD) [PMID 17000644]; ALOX12B (IntAct/BioGRID) [PMID 28514442, 33961781]; ALOXE3 (IntAct/BioGRID) [PMID 28514442, 33961781]; ARID5B (HPRD) [PMID 17000644]; ASAH1 (IntAct/BioGRID) [PMID 28514442]; BCKDK (HPRD) [PMID 17000644]; BICD2 (IntAct/BioGRID) [PMID 32296183]; CALML3 (IntAct/BioGRID) [PMID 28514442]; CASP14 (BioGRID) [PMID 33961781]; CCDC137 (BioGRID) [PMID 33961781]; CENPH (IntAct/BioGRID) [PMID 32296183]; CENPV (HPRD) [PMID 17000644]; CEP70 (IntAct/BioGRID) [PMID 25416956]; CHD2 (HPRD) [PMID 17000644]; CPA4 (IntAct/BioGRID) [PMID 28514442, 33961781]; CPM (IntAct/BioGRID) [PMID 28514442, 33961781]; CST6 (IntAct/BioGRID) [PMID 28514442, 33961781]; CTSV (IntAct/BioGRID) [PMID 28514442, 33961781]; DMKN (IntAct/BioGRID) [PMID 28514442, 33961781]; DSP (BioGRID) [PMID 33961781]; ECM1 (IntAct/BioGRID) [PMID 28514442]; EPPK1 (IntAct/BioGRID) [PMID 28514442, 33961781]; EVPL (IntAct/BioGRID) [PMID 28514442, 33961781].
ZSCAN12 interacts with FAM120C (HPRD) [PMID 17000644]; FAM161A (IntAct/BioGRID) [PMID 32296183]; FLG (IntAct/BioGRID) [PMID 28514442, 33961781]; GSDMA (IntAct/BioGRID) [PMID 28514442, 33961781]; HAL (IntAct/BioGRID) [PMID 28514442, 33961781]; HNF4A (BIND) [PMID 14988562]; IL37 (IntAct/BioGRID) [PMID 28514442]; INO80B (HPRD) [PMID 17000644]; IVL (IntAct/BioGRID) [PMID 28514442, 33961781]; JUP (BioGRID) [PMID 33961781]; KPRP (IntAct/BioGRID) [PMID 28514442, 33961781]; KRTAP10-1 (BioGRID) [PMID 25416956]; KRTAP10-8 (IntAct/BioGRID) [PMID 32296183]; LGALS7 (BioGRID) [PMID 33961781]; LGALS7B (BioGRID) [PMID 33961781]; LMNA (IntAct/BioGRID) [PMID 24623722, 32814053]; LORICRIN (IntAct/BioGRID) [PMID 28514442]; ME1 (IntAct/BioGRID) [PMID 28514442]; MID2 (IntAct/BioGRID) [PMID 25416956, 32296183]; MTUS2 (IntAct/BioGRID) [PMID 25416956]; NCCRP1 (IntAct/BioGRID) [PMID 28514442]; OGT (HPRD) [PMID 17000644]; PARP12 (HPRD) [PMID 17000644]; PGBD1 (IntAct/BioGRID) [PMID 32296183]; PGK2 (IntAct/BioGRID) [PMID 28514442, 33961781].
ZSCAN12 interacts with POF1B (BioGRID) [PMID 33961781]; PPP1R10 (HPRD) [PMID 17000644]; RACK1 (IntAct/BioGRID) [PMID 32296183]; RBAK (HPRD) [PMID 17000644]; RNASE7 (IntAct/BioGRID) [PMID 28514442, 33961781]; RNF4 (BioGRID) [PMID 29180619]; RREB1 (HPRD) [PMID 17000644]; RSBN1 (HPRD) [PMID 17000644]; SBSN (IntAct/BioGRID) [PMID 28514442, 33961781]; SCAND1 (IntAct/BioGRID) [PMID 32296183]; SERPINA12 (IntAct/BioGRID) [PMID 28514442, 33961781]; SPRED1 (IntAct) [PMID 32814053]; SPTBN1 (HPRD) [PMID 17000644]; SRPK2 (IntAct/BioGRID) [PMID 32296183]; SSX2IP (IntAct/BioGRID) [PMID 25416956]; SUMO1 (IntAct/HPRD) [PMID 17000644]; TAF1 (BIND) [PMID 12808131]; TFIP11 (IntAct/BioGRID) [PMID 21516116, 25416956]; TGM1 (IntAct/BioGRID) [PMID 28514442, 33961781]; TLR6 (HPRD) [PMID 17000644]; VCX (BioGRID) [PMID 32296183]; VLDLR (IntAct/BioGRID) [PMID 32296183]; VPS26A (IntAct/BioGRID) [PMID 32296183]; WDR33 (HPRD) [PMID 17000644]; ZKSCAN7 (IntAct/BioGRID) [PMID 21516116, 25416956].
ZSCAN12 interacts with ZMYND11 (HPRD) [PMID 17000644]; ZNF174 (HPRD) [PMID 17000644]; ZNF24 (IntAct/BioGRID) [PMID 32296183]; ZNF317 (HPRD) [PMID 17000644]; ZNF397 (IntAct/BioGRID) [PMID 32296183]; ZNF446 (IntAct/BioGRID) [PMID 32296183]; ZNF473 (IntAct/BioGRID) [PMID 25416956]; ZNF496 (IntAct/BioGRID) [PMID 25416956]; ZNF592 (HPRD) [PMID 17000644]; ZNF687 (HPRD) [PMID 17000644]; ZNF768 (HPRD) [PMID 17000644]; ZSCAN21 (IntAct/BioGRID) [PMID 32296183]; ZSCAN32 (IntAct/BioGRID) [PMID 25416956, 32296183].